Organism: Homo sapiens
Source: miEAA, GO Annotations indirect mature

microRNAs (59):
- hsa-let-7a-5p
- hsa-let-7b-5p
- hsa-let-7c-5p
- hsa-let-7d-5p
- hsa-let-7e-5p
- hsa-let-7f-5p
- hsa-let-7g-5p
- hsa-let-7i-5p
- hsa-miR-10a-5p
- hsa-miR-124-3p
- hsa-miR-1292-3p
- hsa-miR-1304-5p
- hsa-miR-132-3p
- hsa-miR-1972
- hsa-miR-198
- hsa-miR-202-3p
- hsa-miR-210-5p
- hsa-miR-3171
- hsa-miR-335-5p
- hsa-miR-3529-5p
- hsa-miR-3609
- hsa-miR-3613-3p
- hsa-miR-376c-3p
- hsa-miR-379-5p
- hsa-miR-3912-5p
- hsa-miR-3919
- hsa-miR-3925-5p
- hsa-miR-3926
- hsa-miR-3927-3p
- hsa-miR-4458
- hsa-miR-4500
- hsa-miR-4650-5p
- hsa-miR-488-5p
- hsa-miR-5000-5p
- hsa-miR-508-5p
- hsa-miR-520a-5p
- hsa-miR-525-5p
- hsa-miR-548ac
- hsa-miR-548ae-3p
- hsa-miR-548ah-3p
- hsa-miR-548ah-5p
- hsa-miR-548aj-3p
- hsa-miR-548am-3p
- hsa-miR-548aq-3p
- hsa-miR-548as-3p
- hsa-miR-548bb-3p
- hsa-miR-548d-3p
- hsa-miR-548h-3p
- hsa-miR-548j-3p
- hsa-miR-548x-3p
- hsa-miR-548z
- hsa-miR-5582-3p
- hsa-miR-610
- hsa-miR-6508-5p
- hsa-miR-6831-5p
- hsa-miR-6844
- hsa-miR-8067
- hsa-miR-92a-3p
- hsa-miR-98-5p

microRNA set: complement binding (GO:0001848)
